microRNA set: GO0045743 positive regulation of fibroblast growth factor receptor signaling pathway
Species: Mus musculus
Database: miEAA, miRWalk GO mature

microRNAs (8):
- mmu-miR-149-5p
- mmu-miR-150-5p
- mmu-miR-181a-5p
- mmu-miR-200a-3p
- mmu-miR-31-5p
- mmu-miR-324-3p
- mmu-miR-340-5p
- mmu-miR-9-5p
